Organism: Caenorhabditis elegans
Source: TargetScan Worm 6.2
Method: predicted from conserved seed matches in 3' UTRs; 8mer sites are usually the strongest, then 7mer-m8 and 7mer-A1

Predicted targets with a conserved site (12):
vha-16 him-4 mlc-1 rab-11.1 flp-9 T06D8.9 miz-1 F10D11.6 egrh-1 M01H9.4 glb-9 rsks-1

microRNA family (representative): cel-miR-2218a
